Disease: distal myopathy 3
Species: Xenopus laevis
Database: Alliance of Genome Resources disease annotations
Description: A distal myopathy that is characterized by adult onset of slowly progressive distal muscular weakness and atrophy affecting the upper and lower limbs, leading to difficulties using the hands and walking difficulties and that has significant linkage to 2 distinct regions on chromosomes 8p22-q11 and 12q13-q22 and that has material basis in heterozygous mutation in the HNRNPA1 gene on chromosome 12q13.
Identifier: DOID:0111189
Synonyms: distal muscular dystrophy 3; distal myopathy type 3; FINNISH UPPER LIMB-ONSET DISTAL MYOPATHY; MPD3
Parent terms: is a autosomal dominant disease; is a distal myopathy
Evidence codes: IEA electronic annotation

Associated genes (2):
- hnrnpa1.L (heterogeneous nuclear ribonucleoprotein A1 L homeolog): implicated via orthology, IEA based on HNRNPA1 (Hsa)
- hnrnpa1.S (heterogeneous nuclear ribonucleoprotein A1 S homeolog): implicated via orthology, IEA based on HNRNPA1 (Hsa)
